miR-87-3p
Drosophila melanogaster, TargetScan Fly 7.2

Method: predicted from conserved seed matches in 3' UTRs; 8mer sites are usually the strongest, then 7mer-m8 and 7mer-A1

Predicted targets whose best site is 7mer-a1 (115):
CG33143, aqz, CG1105, CG32651, Xbp1, lilli, stet, robo3, Hk, LPCAT, Pino, Tnks, Ets65A, Ptx1, bves, Hr4, CG15522, Snx17, Dh44, enc, Bicra, CG2852, CG11406, wts, Tsp86D,
l(1)G0289, Vang, LRR, Ube3a, Gnpat, Dhpr, CG2225, CG7990, CG10353, HDAC4, l(1)G0469, CG42324, CG15465, CG45064, Aef1, CASK, gl, Gba1b, CG1208, CG44098, h-cup, pre-mod(mdg4)-K, CG8301, hth, pygo,
Hs3st-B, sol, sr, mio, CG14982, Octbeta2R, msl-3, CG43231, grh, GlcAT-I, heca, Incenp, hid, Mbs, CG42505, ru, Grx1t, MRP, Rgk3, jus, CG42504, vib, CG43897, sNPF, trp,
ACXD, 5-HT1B, CG4768, Rcd2, fid, Cyp12d1-p, Syngr, CG17124, sls, Tsen15, sbm, CG2061, Marf, Fas2, larp, CG46320, Hr38, crb, CG8475, ND-B16.6, Zmynd8, CG32845, TfIIB, Sxl, beat-IIIb,
CG42404, pre-mod(mdg4)-L, otp, CG31358, para, CG15611, lin-52, CG18420, Tsp47F, Rh7, Chpf, Mnn1, CG46308, PpD3, Myd88

Predicted targets whose best site is 7mer-m8 (66):
Nmdar1, pros, CG17163, Dop1R2, GABA-B-R1, CG3679, sky, TMEM216, CG14537, frc, CG33947, mthl9, trio, SK, Cad87A, pes, WASp, stol, CG12236, kairos, CG5446, Pkn, CG11760, CG16953, disco-r,
Art4, Pex11c, Ac76E, spri, Klp64D, Elp5, CG8500, CG43861, ZIPIC, CG7453, Eip93F, Larp4B, CG34276, CG32547, NK7.1, CG43078, Patr-1, Ance-3, CG10713, CG4928, CG3626, Obp51a, PlexA, qvr, CG5004,
Nop10, btsz, CG32354, Mettl3, ctp, alka, CG9395, CG43155, drongo, Dyrk2, puf, CG9095, CG30183, CG13667, CG14435, Tdc1

Predicted targets whose best site is 8mer (93):
CG32686, CG30158, sli, Pde1c, CG43901, Rdl, Tis11, mei-P26, CG30271, Ance, nAChRalpha3, Su(Tpl), mub, apt, CG5359, CG46385, Megf8, tweek, Adar, CG2991, CG33946, GlyT, msn, sm, CG12911,
scrt, CG15097, CG42541, CG15543, Nt5c, Ctl2, fipi, nAChRalpha1, Lrp4, Shaw, CG12025, kat-60L1, tau, CG31760, NaCP60E, CG34384, Pvf3, Lapsyn, cnk, Hnf4, mthl1, Naa80, CG2246, Drl-2, CG6454,
LIMK1, unc-45, Rfx, Hmx, pod1, CG4596, CG9166, PRAS40, unc-5, pins, CG32815, CG2617, Pgant5, Jupiter, msi, CG9775, tei, CG11638, CG18265, Lim3, CG32695, Dscam1, CG13631, CG13151, Rbfox1,
CG1172, CG3168, CG8547, CG42322, CG32767, Lk6, Mlp84B, CG44422, CG2162, fmt, bwa, Tsp66E, CG6282, CG4911, Glut1, drpr, Rnf11, tud
